microRNA set: MLL1 complex (GO:0071339)
Species: Homo sapiens
Database: miEAA, GO Annotations indirect mature

microRNAs (620):
hsa-miR-1277-5p, hsa-miR-15a-5p, hsa-miR-134-5p, hsa-miR-4650-3p, hsa-miR-130b-5p, hsa-miR-8485, hsa-miR-548aq-3p, hsa-miR-548at-3p, hsa-miR-1233-5p, hsa-miR-664a-5p, hsa-miR-8067, hsa-miR-548az-5p, hsa-miR-6870-3p, hsa-miR-371b-5p, hsa-miR-609, hsa-miR-877-5p, hsa-miR-4516, hsa-miR-6747-5p, hsa-miR-6780a-5p, hsa-miR-6509-3p, hsa-miR-1972, hsa-miR-383-3p, hsa-miR-363-5p, hsa-miR-487a-3p, hsa-miR-3187-3p,
hsa-miR-296-3p, hsa-miR-6820-5p, hsa-miR-4282, hsa-miR-3129-5p, hsa-miR-320d, hsa-miR-3153, hsa-miR-324-3p, hsa-miR-4772-3p, hsa-miR-6804-5p, hsa-miR-4437, hsa-miR-4435, hsa-miR-505-3p, hsa-miR-555, hsa-miR-6737-5p, hsa-miR-3606-5p, hsa-miR-30d-3p, hsa-miR-6756-5p, hsa-miR-3918, hsa-miR-2467-3p, hsa-miR-4486, hsa-miR-5703, hsa-miR-1256, hsa-miR-22-3p, hsa-miR-193b-3p, hsa-miR-3612,
hsa-miR-4632-5p, hsa-miR-192-5p, hsa-miR-518d-5p, hsa-miR-148a-3p, hsa-miR-571, hsa-miR-6086, hsa-miR-24-3p, hsa-miR-374b-5p, hsa-miR-4436b-3p, hsa-miR-6748-5p, hsa-miR-92a-3p, hsa-miR-4654, hsa-miR-6499-3p, hsa-miR-130b-3p, hsa-miR-4483, hsa-miR-7157-5p, hsa-miR-548a-3p, hsa-miR-185-3p, hsa-miR-6828-5p, hsa-miR-1468-3p, hsa-let-7d-5p, hsa-miR-6799-5p, hsa-miR-106a-3p, hsa-miR-4500, hsa-miR-372-5p,
hsa-miR-7111-3p, hsa-miR-1229-3p, hsa-miR-769-5p, hsa-miR-3178, hsa-miR-1253, hsa-miR-6813-5p, hsa-miR-5589-5p, hsa-miR-6083, hsa-miR-335-5p, hsa-miR-8060, hsa-miR-3689b-3p, hsa-miR-3074-3p, hsa-miR-30c-2-3p, hsa-miR-4488, hsa-miR-155-5p, hsa-miR-523-5p, hsa-miR-4674, hsa-miR-5002-3p, hsa-miR-6788-5p, hsa-miR-7977, hsa-miR-3606-3p, hsa-miR-200c-3p, hsa-miR-588, hsa-miR-5582-5p, hsa-miR-520d-5p,
hsa-miR-3926, hsa-miR-3143, hsa-miR-486-3p, hsa-miR-520f-3p, hsa-miR-26b-5p, hsa-miR-302f, hsa-miR-4439, hsa-miR-548ay-3p, hsa-miR-4789-5p, hsa-miR-149-5p, hsa-miR-107, hsa-miR-606, hsa-miR-222-3p, hsa-miR-744-5p, hsa-miR-548n, hsa-miR-522-5p, hsa-miR-6516-5p, hsa-miR-1250-3p, hsa-miR-6825-5p, hsa-miR-4722-3p, hsa-miR-103a-3p, hsa-miR-6878-5p, hsa-miR-616-3p, hsa-miR-6842-3p, hsa-miR-6881-5p,
hsa-miR-25-5p, hsa-miR-1827, hsa-miR-4524a-5p, hsa-miR-3163, hsa-miR-6871-5p, hsa-miR-548x-5p, hsa-miR-3617-3p, hsa-miR-6134, hsa-miR-6081, hsa-miR-98-5p, hsa-miR-1288-3p, hsa-miR-6759-3p, hsa-miR-6865-3p, hsa-miR-548t-5p, hsa-miR-519b-5p, hsa-miR-9-3p, hsa-miR-6507-3p, hsa-miR-4524a-3p, hsa-miR-4528, hsa-miR-3136-5p, hsa-miR-3685, hsa-miR-7-5p, hsa-miR-4691-5p, hsa-miR-548aj-5p, hsa-miR-527,
hsa-miR-450b-5p, hsa-miR-371a-5p, hsa-miR-608, hsa-miR-6732-5p, hsa-miR-3609, hsa-miR-548ar-3p, hsa-miR-7851-3p, hsa-miR-2052, hsa-miR-6873-3p, hsa-miR-129-2-3p, hsa-miR-320b, hsa-miR-671-5p, hsa-miR-200b-3p, hsa-miR-6870-5p, hsa-miR-373-5p, hsa-miR-548c-3p, hsa-miR-548g-3p, hsa-miR-6803-5p, hsa-miR-6755-3p, hsa-miR-4446-5p, hsa-miR-6883-5p, hsa-miR-6511a-5p, hsa-miR-26a-1-3p, hsa-miR-6508-5p, hsa-miR-4769-5p,
hsa-miR-6812-5p, hsa-miR-3192-5p, hsa-miR-3170, hsa-miR-4725-3p, hsa-miR-377-3p, hsa-miR-1252-3p, hsa-miR-5683, hsa-miR-548as-3p, hsa-miR-4664-3p, hsa-miR-192-3p, hsa-miR-4643, hsa-miR-377-5p, hsa-let-7i-5p, hsa-miR-6838-5p, hsa-miR-4531, hsa-miR-6732-3p, hsa-miR-7110-3p, hsa-miR-6744-5p, hsa-miR-6835-5p, hsa-let-7b-3p, hsa-miR-591, hsa-miR-1322, hsa-miR-3944-5p, hsa-miR-6090, hsa-miR-10a-5p,
hsa-miR-376b-3p, hsa-miR-30e-3p, hsa-miR-450a-1-3p, hsa-miR-6511b-3p, hsa-miR-1269b, hsa-miR-4433b-3p, hsa-miR-548ah-3p, hsa-miR-4434, hsa-miR-183-5p, hsa-miR-543, hsa-miR-7109-5p, hsa-miR-483-5p, hsa-miR-193b-5p, hsa-miR-7975, hsa-miR-4429, hsa-miR-6807-5p, hsa-miR-5591-5p, hsa-miR-885-3p, hsa-miR-548aa, hsa-miR-7852-3p, hsa-miR-6743-3p, hsa-miR-3646, hsa-miR-2054, hsa-miR-185-5p, hsa-miR-548aw,
hsa-miR-1237-5p, hsa-miR-4700-3p, hsa-miR-6889-5p, hsa-miR-646, hsa-miR-4533, hsa-miR-759, hsa-miR-485-3p, hsa-miR-424-5p, hsa-miR-5571-3p, hsa-miR-6832-3p, hsa-miR-376a-3p, hsa-miR-362-3p, hsa-miR-183-3p, hsa-miR-3616-5p, hsa-miR-6856-5p, hsa-miR-6783-5p, hsa-miR-573, hsa-miR-1287-3p, hsa-let-7a-5p, hsa-miR-607, hsa-miR-4722-5p, hsa-miR-4784, hsa-miR-6770-5p, hsa-miR-3141, hsa-miR-6872-3p,
hsa-miR-1206, hsa-miR-455-3p, hsa-miR-4729, hsa-miR-3620-3p, hsa-miR-4698, hsa-miR-5189-3p, hsa-miR-4777-5p, hsa-miR-7844-5p, hsa-miR-92a-2-5p, hsa-miR-421, hsa-miR-6857-3p, hsa-miR-5009-5p, hsa-miR-6894-5p, hsa-miR-4649-3p, hsa-miR-202-3p, hsa-miR-4699-3p, hsa-miR-204-5p, hsa-miR-4709-5p, hsa-miR-124-3p, hsa-miR-4430, hsa-miR-4786-5p, hsa-miR-3064-5p, hsa-miR-329-3p, hsa-miR-4529-3p, hsa-miR-8058,
hsa-miR-4723-3p, hsa-miR-320c, hsa-miR-548aj-3p, hsa-miR-423-5p, hsa-miR-4723-5p, hsa-miR-6769b-3p, hsa-miR-513a-5p, hsa-miR-5699-5p, hsa-miR-4789-3p, hsa-miR-877-3p, hsa-miR-503-5p, hsa-miR-4728-5p, hsa-miR-513c-3p, hsa-miR-137-3p, hsa-miR-6727-3p, hsa-miR-4797-5p, hsa-miR-1252-5p, hsa-miR-6780b-5p, hsa-miR-4768-3p, hsa-miR-4660, hsa-miR-494-3p, hsa-miR-4717-5p, hsa-miR-4524b-3p, hsa-miR-128-3p, hsa-miR-548g-5p,
hsa-miR-484, hsa-miR-6766-5p, hsa-miR-6785-5p, hsa-miR-384, hsa-miR-30c-5p, hsa-miR-411-5p, hsa-miR-513a-3p, hsa-let-7f-1-3p, hsa-miR-1293, hsa-miR-125b-2-3p, hsa-miR-3652, hsa-miR-365a-3p, hsa-miR-6817-3p, hsa-miR-4300, hsa-miR-6506-5p, hsa-miR-1185-1-3p, hsa-let-7b-5p, hsa-miR-3974, hsa-miR-6771-3p, hsa-miR-1228-5p, hsa-miR-921, hsa-miR-3927-3p, hsa-miR-625-5p, hsa-miR-6739-5p, hsa-miR-6779-5p,
hsa-miR-199a-3p, hsa-miR-320a-3p, hsa-miR-922, hsa-miR-580-3p, hsa-miR-215-5p, hsa-miR-149-3p, hsa-miR-6873-5p, hsa-miR-4524b-5p, hsa-miR-103b, hsa-miR-363-3p, hsa-miR-6848-5p, hsa-miR-5585-3p, hsa-miR-1303, hsa-miR-548ae-3p, hsa-miR-615-3p, hsa-miR-548ac, hsa-miR-98-3p, hsa-miR-519a-5p, hsa-miR-5089-5p, hsa-miR-4257, hsa-miR-4758-3p, hsa-miR-3127-5p, hsa-miR-6809-5p, hsa-miR-4762-3p, hsa-let-7g-5p,
hsa-miR-654-5p, hsa-miR-449b-3p, hsa-miR-4768-5p, hsa-miR-520c-5p, hsa-miR-6726-5p, hsa-miR-5591-3p, hsa-miR-23b-3p, hsa-miR-4741, hsa-miR-4452, hsa-miR-127-5p, hsa-miR-524-5p, hsa-miR-181b-5p, hsa-miR-6165, hsa-miR-802, hsa-miR-8064, hsa-miR-6085, hsa-miR-6777-5p, hsa-miR-5093, hsa-miR-330-3p, hsa-miR-4731-5p, hsa-miR-4662a-5p, hsa-miR-4749-5p, hsa-miR-3942-3p, hsa-miR-5193, hsa-miR-4709-3p,
hsa-miR-4284, hsa-miR-30c-1-3p, hsa-miR-6850-3p, hsa-miR-423-3p, hsa-miR-1910-3p, hsa-let-7a-3p, hsa-miR-214-3p, hsa-miR-3605-5p, hsa-miR-5681a, hsa-miR-18a-5p, hsa-miR-23a-3p, hsa-miR-1227-3p, hsa-miR-25-3p, hsa-miR-570-3p, hsa-miR-302c-5p, hsa-miR-4665-5p, hsa-miR-331-5p, hsa-miR-6802-3p, hsa-miR-6838-3p, hsa-miR-521, hsa-miR-19b-3p, hsa-miR-589-3p, hsa-miR-4306, hsa-miR-660-3p, hsa-miR-539-3p,
hsa-miR-4515, hsa-miR-4742-3p, hsa-miR-6792-3p, hsa-miR-19a-3p, hsa-miR-3189-5p, hsa-miR-647, hsa-miR-3689a-3p, hsa-miR-6731-5p, hsa-miR-1272, hsa-miR-18a-3p, hsa-miR-15b-5p, hsa-miR-518a-5p, hsa-miR-8063, hsa-miR-466, hsa-miR-367-3p, hsa-miR-548ah-5p, hsa-miR-6855-5p, hsa-miR-4675, hsa-miR-218-5p, hsa-miR-5192, hsa-miR-513b-3p, hsa-miR-6895-5p, hsa-miR-3692-3p, hsa-miR-154-3p, hsa-miR-676-3p,
hsa-miR-9-5p, hsa-let-7f-2-3p, hsa-miR-7843-5p, hsa-miR-3150b-3p, hsa-miR-548e-3p, hsa-miR-129-5p, hsa-miR-6752-3p, hsa-miR-4795-5p, hsa-miR-17-5p, hsa-miR-4487, hsa-miR-6778-5p, hsa-miR-4310, hsa-miR-4259, hsa-miR-32-5p, hsa-miR-4311, hsa-miR-6831-5p, hsa-let-7f-5p, hsa-miR-3928-5p, hsa-miR-4694-3p, hsa-miR-761, hsa-miR-6853-3p, hsa-miR-6745, hsa-miR-4252, hsa-miR-6733-5p, hsa-miR-6502-3p,
hsa-miR-211-5p, hsa-miR-924, hsa-miR-28-5p, hsa-miR-193a-3p, hsa-miR-548f-5p, hsa-miR-6751-5p, hsa-miR-4740-5p, hsa-miR-526a-5p, hsa-miR-5787, hsa-miR-4513, hsa-miR-3183, hsa-miR-6735-5p, hsa-miR-6730-3p, hsa-miR-5010-5p, hsa-miR-650, hsa-miR-151a-5p, hsa-let-7c-5p, hsa-miR-561-3p, hsa-miR-7106-5p, hsa-miR-3121-5p, hsa-miR-624-3p, hsa-miR-4668-5p, hsa-miR-186-5p, hsa-miR-4644, hsa-miR-518f-5p,
hsa-miR-323a-3p, hsa-miR-5580-3p, hsa-miR-9500, hsa-miR-27a-3p, hsa-miR-16-5p, hsa-miR-129-1-3p, hsa-miR-190a-3p, hsa-miR-5572, hsa-miR-1180-3p, hsa-miR-140-3p, hsa-miR-6819-5p, hsa-miR-3912-5p, hsa-miR-195-5p, hsa-miR-1275, hsa-miR-3619-5p, hsa-miR-4436b-5p, hsa-miR-4652-5p, hsa-miR-93-5p, hsa-miR-4428, hsa-miR-1273h-5p, hsa-miR-4505, hsa-miR-497-5p, hsa-miR-10b-5p, hsa-miR-6504-5p, hsa-miR-6879-5p,
hsa-miR-1185-2-3p, hsa-miR-7111-5p, hsa-miR-181a-5p, hsa-miR-627-5p, hsa-miR-4651, hsa-miR-3689c, hsa-miR-519c-5p, hsa-miR-4706, hsa-miR-3941, hsa-miR-616-5p, hsa-miR-4778-5p, hsa-miR-122-5p, hsa-miR-5011-5p, hsa-miR-6809-3p, hsa-miR-1269a, hsa-miR-636, hsa-miR-197-3p, hsa-miR-6769a-5p, hsa-miR-3135b, hsa-miR-548x-3p, hsa-miR-3160-3p, hsa-miR-30b-3p, hsa-miR-548z, hsa-miR-1296-5p, hsa-miR-619-5p,
hsa-miR-500b-3p, hsa-miR-4480, hsa-miR-3174, hsa-miR-6758-5p, hsa-miR-6719-3p, hsa-miR-558, hsa-miR-26a-2-3p, hsa-miR-4756-3p, hsa-miR-4477a, hsa-miR-548s, hsa-miR-27b-3p, hsa-miR-6832-5p, hsa-miR-623, hsa-miR-1301-3p, hsa-miR-4678, hsa-miR-5047, hsa-miR-8068, hsa-miR-216b-5p, hsa-miR-302c-3p, hsa-miR-4648, hsa-miR-4525, hsa-miR-4794, hsa-miR-548f-3p, hsa-miR-4468, hsa-miR-374a-5p,
hsa-miR-4755-5p, hsa-miR-548t-3p, hsa-miR-4458, hsa-miR-3660, hsa-miR-548am-3p, hsa-miR-365b-3p, hsa-miR-4781-5p, hsa-miR-6511a-3p, hsa-miR-548av-3p, hsa-miR-4701-5p, hsa-miR-3184-5p, hsa-miR-299-3p, hsa-miR-545-5p, hsa-miR-3613-3p, hsa-miR-1-3p, hsa-miR-4271, hsa-let-7e-5p, hsa-miR-3118, hsa-miR-518e-5p, hsa-miR-5006-3p, hsa-miR-92b-5p, hsa-miR-4670-3p, hsa-miR-2355-3p, hsa-miR-4291, hsa-miR-548az-3p,
hsa-miR-766-5p, hsa-miR-7855-5p, hsa-miR-6855-3p, hsa-miR-4526, hsa-miR-548ap-3p, hsa-miR-142-3p, hsa-miR-5698, hsa-miR-2110, hsa-miR-1178-5p, hsa-miR-30a-3p, hsa-miR-92b-3p, hsa-miR-6846-5p, hsa-miR-4501, hsa-miR-6716-5p, hsa-miR-510-3p, hsa-miR-6806-3p, hsa-miR-603, hsa-miR-199b-3p, hsa-miR-106b-5p, hsa-miR-3148, hsa-miR-4508, hsa-miR-4697-5p, hsa-miR-548bb-3p, hsa-miR-5088-3p, hsa-miR-21-5p,
hsa-miR-345-5p, hsa-miR-490-3p, hsa-miR-6769b-5p, hsa-miR-651-3p, hsa-miR-548j-3p, hsa-miR-4329, hsa-miR-410-3p, hsa-miR-6833-3p, hsa-miR-920, hsa-miR-3124-3p, hsa-miR-548h-3p, hsa-miR-8085, hsa-miR-3616-3p, hsa-miR-548d-3p, hsa-miR-6827-5p, hsa-miR-7974, hsa-miR-29b-3p, hsa-miR-4753-3p, hsa-miR-541-3p, hsa-miR-2276-3p
